UBXN2A
Homo sapiens, miEAA, miRTarBase mature

microRNAs (180):
hsa-miR-106a-5p, hsa-miR-106b-5p, hsa-miR-1229-5p, hsa-miR-1236-3p, hsa-miR-1270, hsa-miR-1273h-5p, hsa-miR-1277-5p, hsa-miR-1285-3p, hsa-miR-1296-3p, hsa-miR-1304-3p, hsa-miR-130b-3p, hsa-miR-132-3p, hsa-miR-142-5p, hsa-miR-145-5p, hsa-miR-149-3p, hsa-miR-153-5p, hsa-miR-17-5p, hsa-miR-1910-3p, hsa-miR-196a-3p, hsa-miR-197-5p, hsa-miR-203a-3p, hsa-miR-20a-5p, hsa-miR-20b-5p, hsa-miR-212-3p, hsa-miR-216a-5p,
hsa-miR-216b-5p, hsa-miR-22-5p, hsa-miR-2276-5p, hsa-miR-2355-3p, hsa-miR-2682-5p, hsa-miR-302a-3p, hsa-miR-302b-3p, hsa-miR-302c-3p, hsa-miR-302d-3p, hsa-miR-302e, hsa-miR-30b-3p, hsa-miR-30c-1-3p, hsa-miR-30c-2-3p, hsa-miR-3121-5p, hsa-miR-3132, hsa-miR-3160-3p, hsa-miR-3161, hsa-miR-3180-5p, hsa-miR-3183, hsa-miR-3187-5p, hsa-miR-335-5p, hsa-miR-340-5p, hsa-miR-34b-5p, hsa-miR-3609, hsa-miR-3667-5p,
hsa-miR-3689a-3p, hsa-miR-3689b-3p, hsa-miR-3689c, hsa-miR-372-3p, hsa-miR-373-3p, hsa-miR-3909, hsa-miR-3929, hsa-miR-4252, hsa-miR-4254, hsa-miR-4277, hsa-miR-4280, hsa-miR-4292, hsa-miR-4308, hsa-miR-4314, hsa-miR-4427, hsa-miR-4434, hsa-miR-4468, hsa-miR-4469, hsa-miR-4478, hsa-miR-4487, hsa-miR-449c-5p, hsa-miR-4516, hsa-miR-4531, hsa-miR-4536-5p, hsa-miR-4646-3p,
hsa-miR-4662a-5p, hsa-miR-4663, hsa-miR-4676-5p, hsa-miR-4683, hsa-miR-4713-3p, hsa-miR-4714-3p, hsa-miR-4722-5p, hsa-miR-4723-3p, hsa-miR-4727-3p, hsa-miR-4728-5p, hsa-miR-4731-5p, hsa-miR-4755-3p, hsa-miR-4793-3p, hsa-miR-4796-3p, hsa-miR-485-5p, hsa-miR-508-5p, hsa-miR-5089-5p, hsa-miR-512-3p, hsa-miR-5186, hsa-miR-5189-5p, hsa-miR-5195-3p, hsa-miR-519a-3p, hsa-miR-519b-3p, hsa-miR-519c-3p, hsa-miR-519d-3p,
hsa-miR-520a-3p, hsa-miR-520b-3p, hsa-miR-520c-3p, hsa-miR-520d-3p, hsa-miR-520e-3p, hsa-miR-526b-3p, hsa-miR-545-3p, hsa-miR-548ah-5p, hsa-miR-548aj-5p, hsa-miR-548f-5p, hsa-miR-548g-5p, hsa-miR-548p, hsa-miR-548x-5p, hsa-miR-556-3p, hsa-miR-558, hsa-miR-5584-3p, hsa-miR-5589-5p, hsa-miR-5590-3p, hsa-miR-5680, hsa-miR-5690, hsa-miR-5702, hsa-miR-5703, hsa-miR-575, hsa-miR-590-3p, hsa-miR-599,
hsa-miR-612, hsa-miR-6165, hsa-miR-619-5p, hsa-miR-620, hsa-miR-642a-5p, hsa-miR-6504-3p, hsa-miR-6506-5p, hsa-miR-6511a-5p, hsa-miR-6511b-5p, hsa-miR-6512-3p, hsa-miR-6515-3p, hsa-miR-661, hsa-miR-6720-5p, hsa-miR-6736-3p, hsa-miR-6749-3p, hsa-miR-676-3p, hsa-miR-676-5p, hsa-miR-6769b-3p, hsa-miR-6776-5p, hsa-miR-6779-5p, hsa-miR-6780a-5p, hsa-miR-6785-5p, hsa-miR-6787-3p, hsa-miR-6788-5p, hsa-miR-6791-5p,
hsa-miR-6799-5p, hsa-miR-6806-5p, hsa-miR-6808-5p, hsa-miR-6811-5p, hsa-miR-6814-5p, hsa-miR-6845-3p, hsa-miR-6849-3p, hsa-miR-6852-3p, hsa-miR-6858-3p, hsa-miR-6860, hsa-miR-6861-5p, hsa-miR-6869-5p, hsa-miR-6883-5p, hsa-miR-6884-5p, hsa-miR-6890-3p, hsa-miR-6892-3p, hsa-miR-6893-5p, hsa-miR-7106-5p, hsa-miR-7158-5p, hsa-miR-766-3p, hsa-miR-7703, hsa-miR-7850-5p, hsa-miR-8066, hsa-miR-887-5p, hsa-miR-889-3p,
hsa-miR-890, hsa-miR-93-5p, hsa-miR-937-5p, hsa-miR-939-3p, hsa-miR-940
